Compound: WAY-380064-A
Species: Homo sapiens
Database: Probes & Drugs

Targets (5):
- AMPC: biochemical pActivity 6.15
- PRMT5 (protein arginine methyltransferase 5): cellular pActivity 6.0
- RORC (RAR related orphan receptor C): biochemical pActivity 5.25
- SMN1 (survival of motor neuron 1, telomeric): biochemical pActivity 5.35
- WDR77 (WD repeat domain 77): cellular pActivity 6.0
